# autosomal recessive spinocerebellar ataxia 23

Organism: Mus musculus
Source: Alliance of Genome Resources disease annotations
Evidence codes: IEA electronic annotation

An autosomal recessive cerebellar ataxia characterized by epilepsy, intellectual disability, and gait ataxia that has material basis in homozygous or compound heterozygous mutation in the TDP2 gene on chromosome 6p22.3.

Associated genes (1):
- Tdp2 (tyrosyl-DNA phosphodiesterase 2): implicated via orthology, IEA based on TDP2 (Hsa)

Identifier: DOID:0111613
Synonyms: autosomal recessive cerebellar ataxia-epilepsy-intellectual disability syndrome due to TUD deficiency; SCAR23
Parent terms: is a autosomal recessive cerebellar ataxia
